# negative regulation of DNA recombination at telomere

Organism: Mus musculus
Source: Gene Ontology annotations
Aspect: biological process
Evidence codes: IDA direct assay; IMP mutant phenotype

Any process that stops, prevents, or reduces the frequency, rate or extent of genetic recombination within the telomere.

Genes annotated directly (2):
- Pot1b (protection of telomeres 1B): acts upstream of or within, IDA PMID:17053789
- Terf2ip (telomeric repeat binding factor 2, interacting protein): involved in, IMP PMID:20339076; IMP PMID:20622869

Further genes annotated to more specific terms (1):
- Terf2 (telomeric repeat binding factor 2)

Identifier: GO:0048239
Synonyms: down regulation of telomeric recombination at telomere; down-regulation of telomeric recombination at telomere; downregulation of telomeric recombination at telomere; negative regulation of telomeric recombination at telomere; suppression of telomeric recombination at telomere
Parent terms: is a negative regulation of DNA recombination; is a regulation of DNA recombination at telomere
Child terms with annotated genes: negative regulation of telomere maintenance via recombination (1)
